# membrane raft

Organism: Homo sapiens
Source: Harmonizome dataset COMPARTMENTS Text-mining Protein Localization Evidence Scores
Set type: cellular component
Association: protein-cellular component associations from automated text-mining of biomedical literature
Measurement: association by text-mining

Any of the small (10-200 nm), heterogeneous, highly dynamic, sterol- and sphingolipid-enriched membrane domains that compartmentalize cellular processes. Small rafts can sometimes be stabilized to form larger platforms through protein-protein and protein-lipid interactions. (Gene Ontology, GO_0045121)

Genes (610):
CAV1, CAV3, FLOT1, CAV2, CAVIN1, FLOT2, SRC, NOS3, LYN, LCK, FYN, AKT1, LAT, STOM, PRNP, CSK, PAG1, SMPD1, LARS1, SCARB1, BCR, TLR4, CD4, ANXA2, SYK,
CTSA, INSR, EGFR, ABCA1, TFRC, RAC1, ADCY2, CBL, RAC3, RHOQ, EPS15, INS, ALB, CD59, DNM2, HRAS, CD55, VAV1, CD81, CD36, CD44, TRPC1, CD40, EEA1, CD9,
SCARB2, CD48, PLD2, TF, ADCY6, BACE1, EZR, KNG1, THY1, PTPN3, MAL, ERLIN2, PLCG1, GRB2, PLVAP, PHB1, FASLG, OCLN, CD247, LCP2, TNFRSF1A, TNFSF10, LAT2, BCL10, DHCR24,
DECR1, BST2, RFTN1, DNAH8, TNFRSF10A, PTPN11, CASP8, CXCL12, CNR1, FADD, TLR2, ABCB1, LDLR, FCGR2A, ZHX2, APOA1, ICAM1, PLAA, PLCG2, CAVIN2, SI, UGCG, CDC42, APOE, ADCY8,
ARF6, EHD2, LAMP1, ALPP, ALPG, ALPL, TNF, CCR5, FTL, FTH1, SNAP23, PROCR, SRI, CAVIN3, SCP2, CALM3, GPC1, CALM2, CALM1, SMPD2, IRS1, VEGFA, MALT1, LIME1, NPHS2,
PTPRD, TRAF6, PTPN12, MTOR, STAT3, CD38, MBTPS1, JUN, MAPK3, MSN, F3, PLSCR1, CD63, BLNK, LAMTOR4, ANPEP, EFNA5, RDX, KDR, CD40LG, ITGAM, ESR1, CDH13, FCGR2B, MYD88,
ABCG1, NHERF1, ANXA6, FN1, CARD11, ST8SIA2, B3GALNT1, PLD1, CASP3, PGAP3, GNAQ, RIT2, PGAP2, PAK1, SDC2, GSTA3, PSEN1, GSTA2, GSTA4, GPR55, GSTA1, HCK, APP, LY96, ERBB2,
STX1A, IGF1, MMP14, CD19, CLDN7, TRAF3, NGFR, PLEK, ADAM17, CD226, ERVW-1, UPK3A, TRPC6, MET, CEACAM1, GLTP, TRPC3, PACSIN2, BSG, NPC1, FDFT1, LPA, JAK2, BASP1, PROM1,
MMP17, ARRB2, TGFBR1, CLDN5, STX4, PSPN, FOLR1, CCL2, ADAM10, CDH1, GAPT, PLAU, ARRB1, GJA1, NT5E, TNFRSF10B, GDNF, KCNA5, HLA-B, CAVIN4, BST1, SELPLG, CXCL8, NSF, FASN,
KRAS, STX2, HSPA4, IARS1, ADTRP, JAKMIP3, AQP1, UPK1B, SGMS2, CLIP3, CD69, DYSF, PDIA3, DNM1, TJP1, ORAI1, STIM1, IRAK4, TGFB1, SPTLC2, FRS2, CD82, MAPK14, MYADM, SORBS1,
PDE4A, RET, LGALS3, MMP2, DAG1, LGALS1, TYRO3, PKN1, TFPI, NGF, CD34, RTN4RL1, OPRM1, BDKRB2, AQP5, AGTR1, SLC46A1, HSP90AA1, EFNA2, TMEM134, SUCLG2, ANXA5, ADRB2, P2RX1, EFHD2,
VDR, DPP4, MDGA1, NEU3, RTN4RL2, LGALS4, DMD, IGF1R, FGF2, SGMS1, EPHA2, CLDN1, IL2RA, KCNMA1, MARCKS, IL2, RTN4R, LAMTOR5, EPS15L1, FAAH, MUSK, IL1B, MYOF, ACE, PLLP,
PRSS27, NFAT5, WASHC2C, TRADD, PRF1, LGALS9, BTLA, NPHS1, PRSS22, NRAS, CEACAM6, FLNA, EDN1, LAX1, TSG101, RAPGEF1, PTPRA, SMAD2, CLN3, HCN4, CD24, CD109, OXTR, NPC1L1, CD2AP,
BDNF, IL6, ARTN, PTEN, CD22, TEX101, CRK, CTLA4, MMP25, CD151, TRPV4, SPHK1, BTK, GP6, HBEGF, ZDHHC19, OCIAD2, AKAP1, TRPC4, PRIMA1, CXCR4, ADGRG1, NCSTN, LYPD6, CD86,
CFTR, VCAM1, TGFBR2, S100A10, ITK, PLA2G1B, KCNE3, MMP9, TRPV1, PLPP3, GAB2, TSPAN17, PTS, NOTCH1, GLIPR1L1, HYAL2, DMAC2L, NFASC, RAC2, CD79B, ACTN1, TAT, PPID, CEACAM4, GNRHR,
SLC1A2, PROM2, S1PR1, GNLY, CD1D, KSR1, CHRNA4, HMGCR, SLC27A1, ARHGAP35, GLP2R, CNTNAP1, AMFR, LTB4R, JAK1, B4GALNT1, PPIA, TP53, STAT1, TFR2, STX3, TRPC5, CCND1, SGSM3, PIGN,
MGAT4C, NAPEPLD, STX6, DHCR7, ENTPD1, VNN2, WAS, PDE3B, SDC4, NGB, TSPAN14, CD47, NEO1, SCN2A, SELE, TSHR, ITGAL, SMPD3, P2RX7, FGR, FOLR2, NOX4, JAK3, KDELR2, PIK3CB,
CD79A, MAL2, FRS3, ACTN4, VAMP2, YES1, CD276, ABCG5, NECTIN1, ROCK1, CNTN2, HLA-C, CCL21, SMPDL3B, ROCK1P1, KCNN3, ANXA7, OMG, AMPH, IKBKB, EDNRA, PTAFR, HSPA8, PSMC6, SDC1,
ACTG1, CYP4V2, RIPK1, APMAP, IL6R, GPLD1, HAMP, PDLIM7, PTPA, ST3GAL5, LAMP2, ITSN2, NFAM1, C19orf48P, TNFRSF10C, CTNND1, CD46, FAT1, HLA-G, ALPK1, ELOVL1, AGPAT2, KLRK1, NTN1, GOLPH3,
IRAK1, RALA, SPAM1, PLCD1, ARID3C, CNTFR, DAB2, EFNB1, THBD, GRIN2A, AMIGO2, CD209, CCR2, ITSN1, RHAG, CES4A, SVIL, PLCB1, TMC6, CD80, EMP2, TSPAN10, CCT4, RASA1, LAG3,
PTCH1, ST8SIA1, ARHGAP26, CDH5, PDGFRB, CNOT2, TXK, TRAF1, APH1A, GNGT1, PXN, PSEN2, BAX, MAPT, LRP6, NOX1, LIFR, PIK3R6, KCNQ1, TSPAN1, ABCC1, STRN, TLR1, ACTB, AR,
SELP, TRIP10, TSPAN15, PLIN1, CTSB, RAPGEF4, SORT1, SLC25A16, CIB1, SKAP1, SLC9A1, KLK7, CD58, AQP2, ESR2, PALM, CDH2, SNAP91, ABCA5, FLT1, RRAGC, CLN8, PLG, UBE2F, SLC9A7,
VWF, GPRIN1, GP2, PAK2, CD52, KCNE1, ESAM, DPH3, GAP43, KLRC1, RAP2B, AQP3, TNFRSF4, F2R, IZUMO1, ADAM19, CARD17P, PHB2, BDKRB1, PTGS2, ZDHHC21, REEP2, CEACAM8, MALL, HMOX1,
TNFRSF14, THBS1, CLN6, TSPAN33, SCUBE2, BSCL2, ARHGEF25, RBP5, BEND3, IFNGR2, TSPAN8, SFXN1, KCNH2, NPPA, KCNJ8, SESTD1, F10, MFF, MELTF, EDNRB, LYPLA1, GPM6B, CACNA1S, AGER, BMP2,
EPHB1, FOLH1, FCGRT, UPK1A, VCL, TFPI2, SCN4A, SLC20A2, UBXN6, OLR1
